Organism: Homo sapiens
Source: ChEA3 tissue library, pancreas
Content: genes co-expressed with the factor in samples of this tissue

Co-expressed genes (300):
HSFY3P, CFAP141, UOX, MRAP2, PTPN2P1, OR6M1, RP11-361M10.3, DNAI3, OR7A5, GGNBP1, KARS1P3, DNAJB1, CTD-2126E3.5, GALNTL5, RP11-544A12.5, VN1R2, AC008759.1, IGLL3P, CICP12, C8orf44-SGK3, CNPY1, BLACE, RPS9P1, RP11-15E18.5, CTD-2272G21.3,
HERPUD1, CFAP20, RP11-344H11.5, TCP10L, C22orf42, LRRN3, CTC-232P5.4, RP11-79L9.2, CXCL8, CTB-16J4.1, ANKRD30A, TSHB, CDC42P4, HEATR4, OR5BE1P, CTC-429C10.7, CTD-2552B11.3, RP11-208G20.3, RP3-323K23.3, RP11-534P19.1, RP11-5P18.3, RP11-556O9.3, RP11-337C18.4, OR6C76, RARRES2P8,
RP5-1068H6.1, KRTAP23-1, LEKR1, RP11-812D23.1, TXNDC8, CTB-113I20.1, PUDPP3, OR13D1, RP1-90J20.14, SALL4P5, RP11-3J11.1, RP11-312B18.1, KRTAP13-1, AC245015.1, TAF13P2, LARP7P2, AL049758.2, RP1-8B22.2, CLCP2, RP11-163O19.16, EIF4E2P2, CH17-38B12.4, OSTCP6, CTC-523E23.10, FMR1NB,
KLHL32, PRR13P3, RP11-972P1.8, RPL12P11, EDDM3A, CCNJP2, HSD17B7P1, NECAP1P2, SPAG11B, MIX23P1, RP11-93M12.1, DDX4, TRGVB, CYP7A1, AC087392.1, RP13-580B18.1, VN1R107P, MTND1P16, TSSK1B, AL138706.1, RP3-399J4.2, SEPTIN7P6, MTND5P16, RP11-757C15.4, AC015922.7,
RP11-684B2.3, PES1P2, RP11-11M20.2, RP11-480N24.4, RP11-115C21.4, PHB1P7, DUX4L37, MCCD1P2, RP11-14I17.1, GARIN6, AC006335.11, CUL4AP1, SLC9C2, RP11-5P18.10, MTND6P6, TRIM51, SUCLA2P3, PHB1P1, RP5-1059H15.1, OR52I2, RP11-549B18.3, RPL17P1, RP11-478C1.8, RP11-586E1.1, CAPSL,
CTD-2525I3.8, ENPP7P5, KCTD9P1, ZNF396, RBMS2P1, FNDC9, HMGB1P16, CLLU1, FOXI1, CTD-3193K9.1, MAGEB18, RP11-626K17.5, RP11-29B11.5, TRIM53BP, OSCP1, CBY3, AC144568.4, RP11-863K10.4, RPL39P38, CPQ, RP1-223H12.5, HMGB1P17, RP11-471L13.3, RPL23AP91, MTCO1P35,
PDHA1P1, RP11-79C6.1, CASKP1, RP1-95L4.3, UBE2D1, CCL3L3, RP11-517B11.6, XTBD1P1, AC018463.4, RP11-479O9.3, RP11-467J12.2, RP11-401N16.2, KCTD9P4, NDE1P2, RP11-290D2.5, CTD-2319I12.3, CFAP47, AC104650.1, SAXO2, RP11-357G3.2, MMP20, RP3-393P12.1, ZNF44, RPSAP6, RP11-29O13.1,
RP1-85D24.3, SLC35G5, CHRNB3, SRP68P3, HTR4, RP11-24B13.2, RP11-532F6.2, RP11-223J15.2, RP5-988G15.1, AL022344.2, MIX23P3, RP11-172F4.2, CFAP210, BCAS2P2, RP11-40C6.2, ZP2, AC067945.3, XAGE5, RPL13AP23, IGKV1-12, AF196972.4, RPL21P44, RPL7AP26, SEPTIN4, DPY19L2P4,
RGS17P1, KRTAP13-2, GRIK1, CFAP184, SERPINB11, SRP72P2, HSPA6, CLDN22, MTND4P30, MCCD1, GABRQ, SPATS1, RP11-26J3.4, RP11-757G14.3, GOLGA6A, RPL21P121, GFRAL, RP11-574M7.1, RP11-360D2.2, RP1-121G13.3, TTLL8, RPS26P13, AC016582.2, RPLP1P11, GRK7,
DPRXP5, MISO1, FRG1FP, RP11-303G3.6, LRRC70, CPLX4, RP11-478C6.2, SLC37A4, WBP2P1, LUZP2, RSPH4A, AC069063.1, ZNF812P, AC004754.3, GPR150, DNAAF6, KRT18P26, HIGD1AP12, RPL30P13, EIF4E1B, SLC5A8, DBIL5P2, AC090804.1, JHY, RP11-493G17.4,
PHB1P20, GABRR1, HSPD1P10, RP13-401N8.3, RP11-147L13.7, CTBP2P8, RPL7L1P1, NXF2, PLSCR2, RP11-555K12.1, ATP5MFP1, PHB1P12, LRRC9, OR56A7P, ZNF209P, RP5-930J4.5, RP11-74C1.2, FAR2P3, FABP2, RP11-19P22.6, GYG1, ACTR3BP4, MRPL53P1, UBE3AP2, RUNDC3B,
CHRNA1, BNIP3P32, RP11-166O4.4, RP11-137P24.5, BRWD1P2, PABPC1P7, OR4C50P, RP11-222O23.1, USP9YP26, KRTAP19-9P, RP11-351I24.3, RP13-539F13.2, AC068287.1, OR10R3P, RP11-467I20.5, RP1-276J11.3, TMT1AP1, AC010878.3, RP11-526I8.2, RP11-606M12.1, RPL32P9, RP11-646J21.7, RP11-29H23.5, RP11-571I18.2, RP11-266I3.8

Transcription factor: ZIM2 (zinc finger imprinted 2)
